abnormal axon guidance
Mus musculus, Mouse Genome Informatics, Mammalian Phenotype annotations of single-gene genotypes

any anomaly in the signaling mechanisms that allow precise navigation and connections of axonal growth cones to effector tissues

Identifier: MP:0002961
Synonyms: abnormal axon pathfinding
Parent terms: is a abnormal neuron differentiation
Child terms with annotated genes: abnormal axon extension (72)

Genes whose perturbation gives this phenotype (45):
- Plxna3 (plexin A3): Plxna3<tm1Matl>/Plxna3<tm1Matl> PMID:11683995; Plxna3<tm1Matl>/Y PMID:11683995
- Sema3f (sema domain, immunoglobulin domain (Ig), short basic domain, secreted, (semaphorin) 3F): Sema3f<tm1.2Ddg>/Sema3f<tm1.2Ddg> PMID:12890759
- Fezf2 (Fez family zinc finger 2): Fezf2<tm1Skm>/Fezf2<tm1Skm> PMID:16284245; Fezf2<tm1Hibi>/Fezf2<tm1Hibi> PMID:24997765
- Robo1 (roundabout guidance receptor 1): Robo1<tm1Matl>/Robo1<tm1Matl> PMID:15091338; Robo1<tm1.1Ljr>/Robo1<tm1.1Ljr> PMID:16690755
- Ephb2 (Eph receptor B2): Ephb2<tm1Paw>/Ephb2<tm1Paw> PMID:10839360; Ephb2<tm2Paw>/Ephb2<tm2Paw> PMID:10839360; Ephb2<tm1Paw>/Ephb2<tm1Paw> PMID:8689685
- Plxna4 (plexin A4): Plxna4<tm1Hfu>/Plxna4<tm1Hfu> PMID:15814794; Plxna4<tm1Hfu>/Plxna4<+> PMID:15814794; Plxna4<tm1Matl>/Plxna4<tm1Matl> PMID:15721238
- L1cam (L1 cell adhesion molecule): L1cam<tm1Sor>/Y PMID:9427628; L1cam<tm1.1Pfm>/L1cam<tm1.1Pfm> PMID:18171935; L1cam<tm1.1Pfm>/Y PMID:18171935
- Nr4a3 (nuclear receptor subfamily 4, group A, member 3): Nr4a3<tm1Omc>/Nr4a3<tm1Omc> PMID:15456880
- Gata3 (GATA binding protein 3): Gata3<tm1Gsv>/Gata3<+> PMID:11135239; Gata3<tm1Gsv>/Gata3<tm1Gsv> PMID:11135239; Gata3<tm2Gsv>/Gata3<tm2Gsv> PMID:11135239; 1 more
- Ngfr (nerve growth factor receptor (TNFR superfamily, member 16)): Ngfr<tm1Jae>/Ngfr<tm1Jae> PMID:18786358
- Lhx5 (LIM homeobox protein 5): Lhx5<tm1Lmgd>/Lhx5<tm1Lmgd> PMID:10325223
- Epha8 (Eph receptor A8): Epha8<tm1Bbd>/Epha8<tm1Bbd> PMID:9214628
- Vax2 (ventral anterior homeobox 2): Vax2<tm1Grl>/Vax2<tm1Grl> PMID:11830578
- Celsr3 (cadherin, EGF LAG seven-pass G-type receptor 3): Celsr3<tm1Agof>/Celsr3<tm1Agof> PMID:15778712
- Nrp1 (neuropilin 1): Nrp1<tm1Ddg>/Nrp1<tm1Ddg> PMID:12852851; Nrp1<tm1Hfu>/Nrp1<tm1Hfu> PMID:15814794
- Ntn1 (netrin 1): Ntn1<tm1.2Tek>/Ntn1<tm1.2Tek> PMID:26257176
- Vax1 (ventral anterior homeobox 1): Vax1<tm1Grl>/Vax1<tm1Grl> PMID:10601035
- Ephb1 (Eph receptor B1): Ephb1<tm1Dgen>/Ephb1<tm1Dgen> PMID:24997765
- Nkx2-9 (NK2 homeobox 9): Nkx2-9<tm1Hha>/Nkx2-9<tm1Hha> PMID:16267219
- Klf7 (Kruppel-like transcription factor 7 (ubiquitous)): Klf7<tm1Rmz>/Klf7<tm1Rmz> PMID:15964824
- Hoxb1 (homeobox B1): Hoxb1<tm1Brd>/Hoxb1<tm1Brd> PMID:8967950; Hoxb1<tm2Brd>/Hoxb1<tm2Brd> PMID:8967950
- Epha4 (Eph receptor A4): Epha4<Gt(PST038)Byg>/Epha4<Gt(PST038)Byg> PMID:11242070
- Enah (ENAH actin regulator): Enah<tm1Fbg>/Enah<tm1Fbg> PMID:10069337
- Robo2 (roundabout guidance receptor 2): Robo2<tm1Mrt>/Robo2<tm1Mrt> PMID:15091338
- En1 (engrailed 1): En1<tm1Gld>/En1<tm1Gld> PMID:10477289
- Robo3 (roundabout guidance receptor 3): Robo3<tm1Matl>/Robo3<tm1Matl> PMID:15084255
- Tubb3 (tubulin, beta 3 class III): Tubb3<tm1.1Ece>/Tubb3<tm1.1Ece> PMID:20074521
- B4gat1 (beta-1,4-glucuronyltransferase 1): B4gat1<m1Ddg>/B4gat1<m1Ddg> PMID:23217742; B4gat1<m1Ddg>/B4gat1<tm1(KOMP)Vlcg> PMID:23217742
- Dclk1 (doublecortin-like kinase 1): Dclk1<tm1.1Jgg>/Dclk1<tm1.1Jgg> PMID:16387639
- Arfgef1 (ARF guanine nucleotide exchange factor 1): Arfgef1<Gt(CSH465)Byg>/Arfgef1<Gt(CSH465)Byg> PMID:28414797
- Nrp2 (neuropilin 2): Nrp2<tm1.2Mom>/Nrp2<tm1.2Mom> PMID:12019322
- Mnx1 (motor neuron and pancreas homeobox 1): Mnx1<tm1Jhk>/Mnx1<tm1Jhk> PMID:14766174
- Mapk8ip3 (mitogen-activated protein kinase 8 interacting protein 3): Mapk8ip3<tm1Plhn>/Mapk8ip3<tm1Plhn> PMID:15572149; Mapk8ip3<tm1Rjd>/Mapk8ip3<tm1Rjd> PMID:12897243
- Gap43 (growth associated protein 43): Gap43<tm1Kmr>/Gap43<tm1Kmr> PMID:10430954
- Srrm4 (serine/arginine repetitive matrix 4): Srrm4<tm1b(EUCOMM)Wtsi>/Srrm4<tm1b(EUCOMM)Wtsi> PMID:25838543; Srrm4<tm1b(EUCOMM)Wtsi>/Srrm4<+> PMID:25838543
- Prdm8 (PR domain containing 8): Prdm8<tm1Mci>/Prdm8<tm1Mci> PMID:22284184
- Efnb2 (ephrin B2): Efnb2<tm1Henk>/Efnb2<tm1Henk> PMID:15223333
- Sox10 (SRY (sex determining region Y)-box 10): Sox10<tm1Weg>/Sox10<tm1Weg> PMID:23643381
- Dcc (DCC netrin 1 receptor): Dcc<tm1Wbg>/Dcc<tm1Wbg> PMID:9126737; Dcc<kanga>/Dcc<kanga> PMID:12451134; Dcc<kanga>/Dcc<tm1Wbg> PMID:12451134
- Mycbp2 (MYC binding protein 2, E3 ubiquitin protein ligase): Mycbp2<tm1.1Adia>/Mycbp2<tm1.1Adia> PMID:17901218
- Cntn1 (contactin 1): Cntn1<tm1Brns>/Cntn1<tm1Brns> PMID:10595523
- Crppa (CDP-L-ribitol pyrophosphorylase A): Crppa<m1Ddg>/Crppa<m1Ddg> PMID:23217742
- Bmpr1b (bone morphogenetic protein receptor, type 1B): Bmpr1b<tm1Kml>/Bmpr1b<tm1Kml> PMID:12654290
- Nr2f1 (nuclear receptor subfamily 2, group F, member 1): Nr2f1<tm1Mjts>/Nr2f1<tm1Mjts> PMID:9271116; Nr2f1<tm1Mist>/Nr2f1<tm1Mist> PMID:17021036
- Bhlhe22 (basic helix-loop-helix family, member e22): Bhlhe22<tm1Meg>/Bhlhe22<tm1Meg> PMID:22284184

Further genes annotated to more specific terms (63):
- Thap1 (THAP domain containing, apoptosis associated protein 1)
- Gdap1 (ganglioside-induced differentiation-associated-protein 1)
- Nefh (neurofilament, heavy polypeptide)
- Cntf (ciliary neurotrophic factor)
- Zbtb18 (zinc finger and BTB domain containing 18)
- Tbc1d24 (TBC1 domain family, member 24)
- Prokr2 (prokineticin receptor 2)
- Mapt (microtubule-associated protein tau)
- P2ry2 (purinergic receptor P2Y, G-protein coupled 2)
- Dlx5 (distal-less homeobox 5)
- Chn1 (chimerin 1)
- Chst14 (carbohydrate sulfotransferase 14)
- Nmnat2 (nicotinamide nucleotide adenylyltransferase 2)
- Mmp24 (matrix metallopeptidase 24)
- Pex10 (peroxisomal biogenesis factor 10)
- Hspa5 (heat shock protein family A (Hsp70) member 5)
- Fezf1 (Fez family zinc finger 1)
- Rtn4 (reticulon 4)
- Ntrk1 (neurotrophic tyrosine kinase, receptor, type 1)
- Pak4 (p21 (RAC1) activated kinase 4)
- Met (met proto-oncogene, receptor tyrosine kinase)
- Enpp2 (ectonucleotide pyrophosphatase/phosphodiesterase 2)
- Litchi (long non-coding RNA in Chat intron)
- Ncald (neurocalcin delta)
- Avil (advillin)
- Ptprs (protein tyrosine phosphatase receptor type S)
- Cdk14 (cyclin dependent kinase 14)
- Vamp7 (vesicle-associated membrane protein 7)
- Megf8 (multiple EGF-like-domains 8)
- Kif2a (kinesin family member 2A)
- Silc1 (sciatic injury induced lincRNA upregulator of SOX11)
- Basp1 (brain abundant, membrane attached signal protein 1)
- Celf2 (CUGBP, Elav-like family member 2)
- Gpm6a (glycoprotein m6a)
- Cdk5r1 (cyclin dependent kinase 5, regulatory subunit 1)
- Zfyve26 (zinc finger, FYVE domain containing 26)
- Fgf13 (fibroblast growth factor 13)
- Dpysl3 (dihydropyrimidinase-like 3)
- Cpeb4 (cytoplasmic polyadenylation element binding protein 4)
- Nucleolin (nucleolin multifunctional protein)
- Unc5d (unc-5 netrin receptor D)
- Map1b (microtubule-associated protein 1B)
- Musk (muscle, skeletal, receptor tyrosine kinase)
- Efhd1 (EF hand domain containing 1)
- Syn3 (synapsin III)
- Sema7a (sema domain, immunoglobulin domain (Ig), and GPI membrane anchor, (semaphorin) 7A)
- Ntrk2 (neurotrophic tyrosine kinase, receptor, type 2)
- Mesp2 (mesoderm posterior 2)
- Pax2 (paired box 2)
- Ngef (neuronal guanine nucleotide exchange factor)
- Kif26a (kinesin family member 26A)
- Kif20b (kinesin family member 20B)
- Sh2d3c (SH2 domain containing 3C)
- Nfia (nuclear factor I/A)
- Gphn (gephyrin)
- Nrn1 (neuritin 1)
- Bax (BCL2-associated X protein)
- Rhoq (ras homolog family member Q)
- Rtn4r (reticulon 4 receptor)
- Lrrk2 (leucine-rich repeat kinase 2)
- Auts2 (autism susceptibility candidate 2)
- Stmn2 (stathmin-like 2)
- Lepr (leptin receptor)
